Organism: Homo sapiens
Source: Alliance of Genome Resources disease annotations
Evidence codes: IAGP association of genotype and phenotype; IEA electronic annotation

Associated genes (1):
- CHKB (choline kinase beta): implicated, IAGP | implicated via orthology, IEA based on Chkb (Mmu)

Disease: megaconial type congenital muscular dystrophy
A congenital muscular dystrophy characterized by autosomal recessive inheritance of early-onset muscle wasting and intellectual disability with enlarged mitochondria that are more prevalent towards the periphery of the fibers that has material basis in homozygous or compound heterozygous mutation in the CHKB gene on chromosome 22q13.
Identifier: DOID:0110632
Synonyms: congenital megaconial myopathy; congenital muscular dystrophy due to phosphatidylcholine biosynthesis defect; congenital muscular dystrophy with mitochondrial structural abnormalities; MDCMC; megaconial congenital muscular dystrophy
Parent terms: is a congenital muscular dystrophy; is a autosomal recessive disease
